GO term: mediator complex
Species: Bos taurus
Database: Gene Ontology annotations
Description: A protein complex that interacts with the carboxy-terminal domain of the largest subunit of RNA polymerase II and plays an active role in transducing the signal from a transcription factor to the transcriptional machinery. The mediator complex is required for activation of transcription of most protein-coding genes, but can also act as a transcriptional corepressor. The Saccharomyces complex contains several identifiable subcomplexes: a head domain comprising Srb2, -4, and -5, Med6, -8, and -11, and Rox3 proteins; a middle domain comprising Med1, -4, and -7, Nut1 and -2, Cse2, Rgr1, Soh1, and Srb7 proteins; a tail consisting of Gal11p, Med2p, Pgd1p, and Sin4p; and a regulatory subcomplex comprising Ssn2, -3, and -8, and Srb8 proteins. Metazoan mediator complexes have similar modular structures and include homologs of yeast Srb and Med proteins.
Identifier: GO:0016592
Synonyms: L mediator complex; Srb-mediator complex
Parent terms: is a nuclear protein-containing complex
Aspect: cellular component
Evidence codes: IBA biological aspect of ancestor; IEA electronic annotation; ISS sequence or structural similarity

Genes annotated directly (4):
- CCNC (cyclin C): part of, IBA; IEA
- MED1 (mediator complex subunit 1): part of, IEA; ISS; IBA
- MED26 (mediator complex subunit 26): part of, IEA; ISS; IBA
- THRAP3 (thyroid hormone receptor associated protein 3): part of, IBA; IEA

Genes annotated directly: part of, IEA (10):
- CDK8 (cyclin dependent kinase 8)
- MED10 (mediator complex subunit 10)
- MED12L (mediator complex subunit 12L)
- MED13L (mediator complex subunit 13L)
- MED19 (mediator complex subunit 19)
- MED20 (mediator complex subunit 20)
- MED23 (mediator complex subunit 23)
- MED24 (mediator complex subunit 24)
- MED4 (mediator complex subunit 4)
- MED8

Genes annotated directly: part of, IEA; IBA (15):
- MED11 (mediator complex subunit 11)
- MED12 (mediator complex subunit 12)
- MED13 (mediator complex subunit 13)
- MED14 (mediator complex subunit 14)
- MED16 (mediator complex subunit 16)
- MED17 (mediator complex subunit 17)
- MED18 (mediator complex subunit 18)
- MED21 (mediator complex subunit 21)
- MED22 (mediator complex subunit 22)
- MED27 (mediator complex subunit 27)
- MED29 (mediator complex subunit 29)
- MED31 (mediator complex subunit 31)
- MED6 (mediator complex subunit 6)
- MED7 (mediator complex subunit 7)
- MED9 (mediator complex subunit 9)

Genes annotated directly: part of, IBA (5):
- BCLAF1 (BCL2 associated transcription factor 1)
- UXT (ubiquitously expressed prefoldin like chaperone)
- MED28 (mediator complex subunit 28)
- MED30 (mediator complex subunit 30)
- MED25 (mediator complex subunit 25)
